biotin metabolic process
Sus scrofa, Gene Ontology annotations

The chemical reactions and pathways involving biotin, cis-tetrahydro-2-oxothieno(3,4-d)imidazoline-4-valeric acid; the (+) enantiomer is very widely distributed in cells and serves as a carrier in a number of enzymatic beta-carboxylation reactions.

Identifier: GO:0006768
Synonyms: biotin metabolism; vitamin B7 metabolic process; vitamin B7 metabolism; vitamin H metabolic process; vitamin H metabolism
Parent terms: is a sulfur compound metabolic process; is a monocarboxylic acid metabolic process
Aspect: biological process
Evidence codes: IEA electronic annotation

Genes annotated directly (1):
- SLC5A6 (solute carrier family 5 member 6): involved in, IEA
